# pc3

Organism: Homo sapiens
Source: Harmonizome dataset HPA Cell Line Gene Expression Profiles
Set type: cell line
Association: gene-cell line associations by differential expression of gene across cell lines
Measurement: gene expression by RNA-seq

High expression (1423):
POLR3A, AP3M1, ANKRD36C, ANXA7, NDUFB4, SEC24C, CHCHD1, CUL2, VDAC2, KAT6B, KLHL20, EXOSC4, NDUFB7, SLCO4A1, COA8, DNTTIP1, MAF1, TPRN, MED10, PFDN2, ZNF248, HSF1, ECD, SAMD8, NBPF1,
CYC1, PGLS, ADO, MAPK1IP1L, NRBF2, ATP5F1D, USP54, SHARPIN, MRPS16, SLC35F2, COX7C, POC1B, FAM149B1, CPTP, TRMT61A, SLC52A2, TRAPPC5, ABHD16B, HGH1, COX5B, NBPF12, UTS2B, METTL13, PNMA1, REX1BD,
CENPL, C11orf68, BOP1, ST3GAL1, DVL1, PARG, TTLL11, COMMD5, DTD1, NICOL1, PPDPF, SUPV3L1, NUP35, NDUFA8, NUDT2, PDZD11, PPIF, ANXA11, CA5B, HAS3, ZSWIM8, MRPL58, PRDX6, SAR1A, ACACB,
ACP6, RGS2, ERGIC2, MON1A, NENF, ASB6, CATSPERQ, NDUFA11, YWHAH-AS1, TMEM9, PRMT5, ASNSD1, MUC5B, FAM27B, SLC26A5, TXNRD1, DNAJC9, ATG16L1, MICOS13, ZNF707, HAPLN1, IFRD2, ENTREP3, HINT2, NDUFA12,
SCRN3, CDCA4, NIM1K, CREM, GALNT4, PTRH1, POLR2L, MRPL55, TADA2B, SLC25A16, ATP5F1E, HPCAL1, BZW1, DNAH7, RPS24, GPAA1, FAM27C, POLR2C, ADK, TWF2, JPT1, TIGD5, COX16, MRPL20, MPV17L2,
MRPL24, PPP1R14B, PWP1, GPR153, MRPL41, FBXL6, ASAH2, DGAT1, AURKAIP1, POFUT4, ELOF1, TRADD, ORMDL1, ATP5F1B, TIMM9, TOMM34, ATP5ME, RPS6KA4, OLA1, PMCH, FAM120C, SLC27A4, TUBB4B, TMEM221, TYSND1,
KIFBP, PYGB, GADD45GIP1, NDUFB3, VSTM5, EEPD1, ATP5MK, GOSR2, MCTS1, CCDC107, KLF10, COX6C, CDC42EP2, CAMK2G, C19orf53, SNRK, TUBA1C, ATP5MC3, TXNL4A, IRF2BPL, SNAP47, NME1-NME2, COX6A1, CLPP, TUBA1B,
COQ9, ELK1, STPG4, CYB561D2, PIGH, NDUFAF3, RAN, PKP1, GOT2, UPF1, CIAO1, FTH1, TMEM115, C8orf82, NPRL2, LAMTOR2, PPP3CB, BORCS7-ASMT, HOXB13, FAM27D1, ZFTRAF1, HDAC8, SLC25A39, LETM2, SDHAF2,
PI3, TPD52L2, ASAH2B, PSMD10, ABHD8, PGM5, MED19, ZYX, GUK1, MYH15, ATP5F1EP2, SIM2, VCL, NBPF8, WDR83OS, WDR75, CGRRF1, ZNF503, CENPB, NRGN, ECSIT, ZNF14, SWI5, MRPL34, FAM32A,
PNPLA6, CMC1, GPR135, POLM, ACOT8, ADAM15, BIRC5, NR1H2, TAGLN2, SOX7, NPB, DYNLL1, CCDC85B, BCL2L2, ZNF623, KIAA1549, WFDC3, POLR3B, TBC1D25, RTRAF, MED27, RAMP1, NTSR1, UBE3B, MAP4,
DYNC1H1, PIWIL1, AP1M1, RIDA, JMJD6, DIMT1, NEDD1, TSSK6, CCNH, GSPT2, COX8A, CDH12, AKT1S1, TSSC4, BAD, TNXB, PYCR3, ABHD6, ATP5MJ, METTL3, MRPS28, DYNC1LI2, EPN1, RRP9, DAD1,
GPX4, H4C3, CCDC124, ENDOG, TG, KLC1, MBIP, ACTR5, NXT1, NDST2, UBE2C, SDCCAG8, SLC25A5, TXN, PTK2, MRI1, ISOC2, B4GALT7, ZNF784, NDUFA1, COPS9, PHLDA2, SNTA1, PSMB5, ZNF579,
JOSD2, NFS1, SIN3B, PRADC1, ZNF787, ACTR10, HEMK1, RLIG1, DND1, PDE12, BOLA3, CST3, DPP4, RHOF, MROH1, LSM4, HYLS1, LNP1, COMTD1, NBPF3, MEN1, ZNRD2, SIVA1, AK1, ARAF,
ADRM1, ZNF593, METRN, MRPL13, GRPR, SPR, ZNF791, RPLP2, NIF3L1, SRM, AGAP5, UBA1, C7orf25, PRCD, COX6A1P2, ASB9, MOCS2, CKLF, DDX51, SLIRP, VAMP4, PXN, EFNB1, FADD, FEZ2,
TMEM254, ACMSD, CDKN3, NR3C2, VCF2, PSMA7, RPL36, FCRLB, USP30, PRPF31, DPP9, MSANTD2, DLG5, KDM4D, FAM131B, FST, MBLAC1, TNIP2, ADISSP, LRRC20, COX14, FAM43A, LRRC59, CXorf58, RFXANK,
ZC3H3, PDCD6, FGFRL1, DDX49, GNPDA1, PSMB7, TNPO2, TM4SF19, GTPBP3, TXNRD3, NGEF, RPS21, SEC61B, SURF2, CSNK1A1, COG1, SLC35C1, NDUFA3, JMJD4, SNW1, LAMTOR5, ABI3BP, POLR3F, MDP1, UGT1A1,
CHURC1, MANSC4, DENR, UBE2E3, TMEM255B, CIAO2B, PAX9, UCKL1, IP6K1, MSL3, C1orf35, PSMD14, B3GALT6, RNF10, C17orf67, EMC6, OSGEPL1, PRXL2B, ABI2, CCDC86, SH3BGRL3, NUDC, ZNF496, KIF9, NCKIPSD,
ARMC7, FASTKD2, CTU1, CD55, STX1A, GRPEL1, ICMT, ELOC, ZNF185, APEX2, TOX4, MRPL17, KXD1, SUCLG1, CIAPIN1, FAM120A2P, COQ6, VTI1B, KLHL18, ZNF581, TIMM29, ESRRA, TAMM41, GPR156, HAUS7,
SAC3D1, TIMM21, CDH11, ZNF444, RASL11A, COPE, ABHD10, WDR89, STYXL1, NHP2, ACOX3, NDUFAF2, PLCD4, TICAM1, REXO4, DRAP1, RBM8A, PLEC, PRRC2C, TCEAL1, ERH, FAM53A, GNA14, C1QL4, ACOT7,
PLIN4, MRPL4, KLHL26, GSDMD, RBP4, ATP5PD, FAM27E3, RAD18, G0S2, PEAR1, ETFB, FZD8, SDHB, ANAPC11, SNRPF, CLTA, ZNF668, XAB2, PHEX, CCDC51, ZNF706, RP1L1, MRPL23, OXTR, DCPS,
ZNF696, NBPF11, RPS19BP1, TSEN34, ZNF628, SERPINB6, IGBP1, TSLIG3C, PBDC1, GET3, TP53TG5, UBE2M, DNAH1, NR2F1, SNAPC2, SIGMAR1, CHST5, NDUFB6, PRDX1, MAIP1, RAB3A, CERS2, ACOX2, NDUFA13, NPAS2,
CARD19, CATSPERZ, DYNLT3, ALKBH7, DHX30, CHST7, PRDM4, NEDD8, KCNMA1, INHBB, TMEM160, IER2, NDUFB1, IQSEC2, MRPL36, MBLAC2, PHETA1, POMGNT2, ARFRP1, NCOR2, LENG1, ARSK, ZNF17, RPP25L, TIMM13,
NDUFA7, ROBO4, MPRIP, KHDC1L, EPOR, PAXX, THTPA, PFDN5, DNAJB13, PKNOX1, BCL10, S100A13, ARL2BP, NOL12, C1orf159, IL17RC, TOMM70, KRABD4, CCNQ, PUF60, PINK1, STX10, MB21D2, RNASEH2A, WDR20,
FH, DCTN3, DNAJB1, FIBP, FTSJ1, TBXAS1, ALKBH3, MED24, ANKS6, UTP23, TIMMDC1, NFIX, ADIRF, CHLSN, SLC25A22, F12, PEX10, DUSP12, RAB35, APLN, FAM241B, ERCC6, ARF1, NBPF10, MBOAT2,
RRS1, LRRC14, ASCL5, PKIB, ANO8, RUFY2, H3-3B, FZD4, RPL10, PHACTR3, AGPAT2, AP5S1, SYS1, MVB12A, WDR97, UBE2E1, ISG15, ID1, AP2A1, BANP, CREG2, ZNF319, MID1IP1, DHRS4, CHCHD10,
TFF1, TACO1, UBE2S, APOOL, AQP11, USB1, MRFAP1, SCEL, NBEAL1, PTS, ATP5MG, TNFRSF11A, TMEM39A, SLC35A2, RBBP9, TSPAN8, FPGS, MRPL12, METTL6, PHF19, TSR2, NOPCHAP1, SNORC, RPL29, NBPF14,
TRAPPC3, VEZT, YDJC, EIF5, EVI5L, POC1B-GALNT4, PDRG1, SLC35E4, BAG3, ZNF7, NAIF1, PRDX2, SCRIB, TEDC1, DARS2, LTO1, UBA52, PGBD3, PMF1-BGLAP, REEP3, MT2A, SDHA, RPTOR, RNH1, TGFBR3L,
CANT1, TMEM250, ABCD1, TRIQK, KLHL21, RBM23, RELN, FAM27E2, THEM6, DAP, ERCC6L, CNIH1, NOL3, ZNF16, SERTAD2, KRT81, NR2C2AP, CENPS-CORT, C14orf119, KLHDC2, TRAPPC2B, FARSA, NOP9, ANKRD9, TRIM73,
TRIR, NMNAT1, SIDT1, HSPBP1, ERI3, RBBP5, GNG10, NHERF2, USE1, JMJD1C, PARP2, RRAGB, OPLAH, ROMO1, GRINA, SIGLEC15, CSTF2T, NDUFB9, MOCS3, PDE2A, SLC22A1, TMEM156, OXA1L, PDHA1, TOX2,
PRR7, NELFB, PLEKHH2, TSPO, ADGRF1, ZFAND2A, PIGC, INF2, HES2, IHH, PSMD4, TMX2, TCTA, EDARADD, SLC35G5, P2RX5-TAX1BP3, TMEM179B, SLC25A23, VPS26A, PPP1R3G, ZNF584, SERPINB5, ALAS1, CD320, NBPF20,
NTN4, SHISA3, TBC1D13, ECI2, TMSB10, WNK4, NTPCR, PRSS3, PHKA1, WDR83, NDUFB10, DIP2B, NBPF15, C19orf44, ARPC1A, CD151, MRPL53, CNPY2, PIP4P1, NDUFAF8, PRR12, SERPIND1, STIMATE, SLC38A7, HSPA6,
TMEM45B, ELOB, NCDN, MSANTD1, DSC3, NIPA1, BTBD6, UBTD1, RPS29, RAB28, GINS3, FAU, NOG, IKBKG, ZNF430, GLI4, MIF, C5, NMT1, MRPS2, ADAT3, TSPAN15, OCRL, RAB8A, PET100,
NDUFS6, ZFP41, RPS5, TRAPPC4, ZNF324, RNF181, ZNF264, MARCHF2, ABCA10, SECTM1, NUP37, PRELID3B, PDCD6IP, EIF2B2, ZNF732, TRMT44, VSTM2L, SNHG28, ARHGAP29, TSEN2, MYDGF, IRF3, ATG4D, ZCCHC24, MZT2A,
MRPL42, KATNB1, MRPS12, PNPO, RABIF, CNOT3, CKS1B, SMG5, TIMM44, G6PC3, ZNF674, AGO2, CDC37, ZNF615, GAS2L1, KLF4, TMEM101, RTEL1, CLDN4, PIP5K1C, CFL2, TRNP1, AKIP1, ADRB1, ZDHHC3,
FEM1A, BOLA2B, CD59, GBA2, TPRG1L, PQBP1, HCCS, CAPS, PHB1, ONECUT3, GIN1, MCAT, NOP10, NPR3, RMDN1, ZFAND1, TRAPPC6B, ADAMTSL3, TRMT1, RNASE4, WASHC3, TIMM10, SNX21, PCDHAC1, OGFOD2,
LHX1, AP2B1, CAMK2B, TRMT112, STRA13, ORC6, NACC1, LTA4H, PLCE1, GPD1L, C19orf48P, FABP5, MSANTD3, WWP1, ATP2A1, TROAP, HSD17B2, AIDA, WASHC5, THOC3, ENTPD5, ST20-MTHFS, TMEM185B, SURF6, PPAN,
ARL2, TYW5, DHH, RAB5IF, RPL8, EPS15L1, IP6K2, RXYLT1, SMAGP, ST3GAL4, DUSP7, FAM3A, TAS1R3, HK1, HEY1, PPP1R26, PPP1R16A, MOB3C, DDA1, FASTK, DLGAP4, MED26, SMIM7, NOP16, RIPK2,
KDR, MAP1S, BANF1, UBL4A, TXNDC17, HCFC2, ANKRD29, ELL, PRKACA, MRPL37, ACO2, SCAND1, UBL5, TMEM18, ZNF524, CMBL, NT5C, MRPL21, SLC25A43, ZNF664, PDP2, TNS4, SUV39H1, CISD1, GPN2,
TSPAN4, C15orf40, ZNF365, FANCM, ABHD14A-ACY1, PPP2R5B, PLIN1, STIP1, COMMD3, AAR2, ZNF304, VSIG10L, SULF2, DOCK4, THAP3, PUSL1, BBS2, ARHGAP39, MRPL27, GNG5, RER1, GZF1, EEF1D, KAZALD1, FOSL1,
NPM1, ZDHHC12, GOLGA2, TMEM121, NAA10, AGR2, PPARG, SRC, DNAH5, PPP2R2C, IRAK1, ZNF782, MCOLN1, MOB4, FAM162A, IL31RA, PSMA3, YIF1A, UQCC6, LONRF3, PTHLH, NAA20, SPDEF, KIAA0586, RIN1,
DHFR2, PTGFR, IGF2BP3, RMP64, MRPS35, TBC1D8, TRIM7, VSIG1, MALL, SLC35B1, C9orf43, DYNC2H1, FUT8, MRPS21, MNAT1, PPP2R3B, EIF3C, ARHGEF18, KRT86, KPNA1, IFT43, ZNF658, QTRT1, C3orf18, CCNY,
ABLIM3, PARS2, FMC1, NPW, PPP1R3F, NT5C2, CNTLN, PGK1, COMMD9, GFUS, LSG1, LHX6, SMTN, CDCP1, PITRM1, INPP1, EIF2S2, DIABLO, ZNF414, WSCD1, METTL23, RAE1, POLR3G, ZNHIT2, ZBTB45,
DNLZ, MRPS5, PSPN, LPAR3, ARRDC2, POLR2G, SMUG1, C9orf153, MZT2B, PRICKLE3, MIGA2, AK5, ZCWPW2, DDTL, MTCH2, COA4, TMEM70, METTL26, DDX39A, RITA1, C8orf33, RILPL1, CPSF1, ZNF580, MYG1,
CMSS1, CKS2, ZC3H15, TOMM7, NDUFV3, NUP93, BABAM1, DOHH, GMPPB, GNA12, KRTCAP2, RASSF8, TMEM52, STX18, ALG13, ANG, AACS, SLC2A4RG, GBX2, IFT46, HSPBAP1, UBC, WDR82, MRPL52, SLC22A3,
RBMX2, PTGES2, ZNF408, ACOT9, FAM131C, SPATC1L, ULBP3, PSMD9, LPAR1, GNE, TRIM14, NEGR1, ZNF576, HDAC11, SLC26A1, CXorf38, LILRB3, MCUB, LONP2, YWHAB, CLTRN, ENO1, EPHA2, AHSA1, RPS28,
FGFBP1, TRAPPC9, NAGS, UROD, GAK, FAM86C1P, ISCA1, GALR2, ZXDB, MIPOL1, UBE2J2, KCNJ12, VCF1, MCRIP2, PDIA3, RECQL4, ADRB2, OSR1, FAM174A, METAP2, PRPS2, PLCD3, ZNF335, ZNF2, YAF2,
HS3ST3A1, ZNF530, DDT, COL6A1, ARMC6, MED21, SSR4, VEGFC, C9orf72, PIERCE1, ALOXE3, FBXW5, ALKBH2, CORT, MT1X, SYBU, DCHS2, SLC35E1, MMP23B, PFN1, FNDC7, MRPS26, ZNHIT1, NRP1, JTB,
MOSMO, NGDN, LAGE3, FDX2, TEX264, SLC61A1, LMAN2L, BRAT1, NT5DC3, UQCR10, GAMT, SHC4, MRPL49, RAET1L, C9orf85, FOCAD, F2RL1, TARS2, S100A5, TRAPPC12, SNX12, EOLA2, IDH3G, RSAD1, OXSM,
SEC13, TTYH2, MAPKAPK3, SH3BP5L, CZIB, MRPL33, SEC23B, PSMB6, SOD3, PSMG3, H2AC4, FOXP1, ZC3H12C, ABHD4, PGLYRP1, SH3GL2, RNF113A, NPFF, CABLES1, WIPF3, ADCK5, AOX1, PCBD1, PCSK1N, C1QTNF1,
ZNF559-ZNF177, SYT16, FAM89B, TOLLIP, COMMD6, SEPTIN9, ATG4A, CDC42BPB, CPZ, PI4KB, UBAP1, U2AF2, FTSJ3, ZSCAN5A, KCTD5, PFN4, CFAP157, BICD2, CHORDC1, KLHL35, SUGP1, ANKRD39, SCAMP3, ZNF672, ABCB8,
ITK, DEF8, DYNLT2B, GBP3, KCNK9, PRPF6, C11orf24, ANO7, ANKRD50, TLL1, GP1BB, GNPNAT1, P4HA3, GRN, INO80B, CHRM3, SPSB2, DNAJA2, CLCN4, CHCHD4, CCRL2, RGS9BP, IL37, APOBEC3C, ARPC1B,
PTPRH, ATP5MC1, RNF123, EVA1B, B3GNT5, LYPLAL1, SIRT1, ANXA2R, MANBAL, ENTPD6, SIAE, FAM133A, CDA, MAU2, YWHAQ, MRPL9, UBE2W, PHAF1, FAR2, BLVRA, RPL38, CDC42EP4, TSNARE1, MED30, C9orf163,
DCAF4, TXNDC9, RPH3AL, PTGER1, LRRC71, RBCK1, KLHL5, CCDC50, NR2C1, RPL14, HNF4G, SLC7A8, BCAR3, CCT3, UEVLD, ZNF622, WIZ, F2R, CSTB, ZNF586, ZBED5, GDAP1, SLC35F3, CDK5, TTLL5,
HOXA13, L3HYPDH, SAPCD2, PSMD13, LRRC8A, PLEK2, SLC25A14, CMC4, PRPF4, POC1A, APRT, ZNF321P, PRICKLE1, TENM1, GPER1, PRDM8, ITPRID2, PIN1, NUDT21, COL13A1, TRIOBP, AMACR, LRRC69, PPFIA3, NOSIP,
ZNF613, TRAIP, DCAF13, SNTB2, LDHA, ACOT2, MMAB, ZWINT, ARL6, IMP4, FMO4, E2F1, DRG2, FOXA1, RNASEK, OGFOD3, CLDN3, BCDIN3D, FBXW11, COMMD1, DCTN2, INHBA, SLC25A3, MORC4, HRAS,
SIX4, POLR2K, LETM1, C19orf33, CTNNBL1, FXN, SLC25A6, ARF4, GPR3, TUBA3C, GRPEL2, UBE2D4, PIGG, MTHFD1, MXD4, DENND2A, SLPI, BMAL2, IPO13, TFG, RRP15, AGAP6, BOLA2, SLC39A4, FAM120A,
DLL3, TRIB3, POP5, FCHO1, NKAP, SMAP2, CINP, S100A6, ZNF251, SPIN3, SPAG9, CCDC127, MGAT2, HERC4, GON7, GLIS1, EP400, PLEKHN1, SCARA5, CCT5, GLB1L3, TSACC, HSPD1

Low expression (837):
PTEN, DHX58, KAT2A, LGALS9, TMEM106A, HEXA, RC3H1, EPB41L4A, SLC2A3, RAB5C, TSPAN14, ZNF655, NECTIN4, TAMALIN, GPD1, PAFAH1B3, OCLM, MUC6, SLC25A52, COP1, MTRNR2L9, SPRY3, STAT3, PARP6, TEX22,
STAT5B, PRR19, ALDH16A1, LDAH, TGS1, FANCL, CEP350, ZNF512, IVNS1ABP, TPR, FAM174B, CDC73, SREK1, EGR1, GHDC, DHRS13, FAM20B, RIMOC1, ODR4, MICOS10-NBL1, TBCE, ARMC2, WAC, NHLRC3, MTR,
RO60, PPWD1, SLC60A2, ZNF268, PPIAL4G, MUM1, WSB1, KRAS, ASPM, XPR1, MMUT, SMG7, LITAF, STAT5A, ZBTB37, SCAF8, ADAM10, SLC16A4, MORF4L1, TMEM68, CYBA, BLM, VPS13B, DAPK1, SMAD2,
GGA2, LRRC75A, POLG, ANKRA2, GGPS1, METTL14, TIGD2, MTRNR2L12, TM2D3, TMT1A, PXMP4, SLC2A14, REEP1, SPATA31H1, VTN, TNFRSF13C, CRACR2A, PIPOX, ITGAM, ZNF599, CD4, CELF6, AUTS2, VILL, ATP5MGL,
TVP23A, CFAP58, B3GNT8, VWF, STXBP6, AP1M2, ARGLU1, ATAD5, SLC13A4, DDX17, HMBOX1, SPDYE2, SEC24A, RPL17, WWP2, TLK1, ARID4B, RPS3A, SPDYE2B, PCM1, B3GNT2, POMK, MAPK8, DGLUCY, CANX,
HDAC3, PHF12, NPIPA8, MSL1, CLPX, NSD3, ACBD6, ARID3A, SUV39H2, NLK, ATP1B3, TOMM20, ADAM17, NRAS, CENPK, ERBIN, AFF1, REL, ZBTB14, CUL3, TRAPPC13, ASCC1, PWWP2A, TCEA1, NCOA4,
LIN54, SMARCAD1, ASH2L, LHX4, HIKESHI, ANKRD61, ACLY, TMF1, MICU1, ARL6IP1, LYPLA1, BPNT2, CCDC117, BARD1, NCALD, LY75, CCDC144NL, INPP5D, RGL4, POF1B, FSCN2, TRO, VANGL2, HLA-DPA1, NEFH,
ARHGEF10L, TAS2R20, TSPAN7, GAS7, ESR1, CADM1, C21orf140, TF, STRA6, H4C2, CXADR, CCNI, DCLRE1C, ARPC5, MYLK4, NUFIP2, CNOT6L, PRPF18, FEM1B, FKSG49, CIITA, CMTR2, RRM2, QPRT, RAB3GAP2,
NOP53, TAF7, ULK3, RPL17-C18orf32, TIMM17A, G3BP2, RABGAP1L, DRC2, ZNF592, ARL5B, DEPDC5, TRMT1L, SCYL3, ARK2N, KIAA1614, ADGRF3, VPS36, SYMPK, BIN3, TOR1AIP2, SEMA4A, GOLPH3, KLHL8, SIL1, RBM26,
ANKRD31, CD101, SEC63, PGAP6, LSM14A, LMBRD1, LRIG1, LUC7L2, XYLT1, PRKDC, TOR1AIP1, MESD, IREB2, XRCC1, SDAD1, RUFY1, UCHL5, ATXN7, POTEG, MYLK3, RASGRF1, KBTBD11, MORN3, GAS8-AS1, POTEM,
TMEM178B, DNAH6, PCDHGB1, RBP5, SEC16B, PLXDC1, TAFA2, CD163L1, TNFSF13B, SORBS2, SPARCL1, CYRIA, CASQ1, HLA-DRB1, PRODH, LAPTM5, LBX2, MEGF11, RAB4B-EGLN2, HDHD2, NUDT9, ZC3H7A, NFAT5, IDI1, GRK3,
ATAT1, NUP54, PCMTD1, STX16-NPEPL1, CDC42SE2, CLSTN3, HMGCR, KDM3B, ENOPH1, JARID2, EPS8L1, PANK3, BMP2K, MFSD11, STK16, BRD2, YME1L1, RASA2, CNOT8, UBE2V2, RPS10-NUDT3, TARBP1, IPO9, MIER1, ADAP1,
ARIH1, METTL25B, LEPR, DNAJB12, USP8, DYRK1A, CCP110, NAALAD2, KANSL1L, TM9SF1, MCM9, TOPBP1, ZSCAN29, CNOT6, ATP6V0A1, CD74, SF1, UBE2B, PPM1B, NRIP2, USO1, PPIG, PHF3, CBX5, HMG20A,
ZC3H11A, SH2B1, PIGS, RASL10B, EVI2A, GNRHR, ZNF568, RIPOR3, CLSTN2, PLPP2, SMCO3, SYK, PRDM6, ZNF582, CBFA2T3, KLF15, ADORA1, MAP7D3, DLEU7, POTEI, NRN1, SPIB, CD36, GAS2, KCNK5,
MYOM2, ADAMTS9, NRXN2, FBXO17, NRIP3, SPN, CHRNB2, KIF5A, MYT1L, KLF8, NINJ2, GPBAR1, ITGB6, CLDN20, ATP13A4, ZNF829, PPP1R3C, PP2D1, RARRES2, ZFP37, ZNF597, GPR179, FILIP1, EFHB, ALOX12,
MIER2, GGNBP2, ZFP69, ARL8A, RAD50, RETREG3, PPIAL4A, DNAJB9, SRSF3, PPIAL4C, THRAP3, CASC3, MDM2, NAGLU, TRAPPC8, LARP1, RBM34, BACH1, ZMYND11, MED1, CNOT7, IPO8, C16orf86, ZC3H4, LBR,
KLHL11, CLHC1, TENT2, TMEM62, PDS5A, SRFBP1, UBLCP1, DPY19L3, ETF1, FANCI, HEATR5B, GAN, TTLL4, PJA2, TIMM23B, TMLHE, SEC31A, PBX2, RB1CC1, LIMK2, ARHGAP4, COQ8B, PYM1, STX6, RPL4,
MAP3K1, KCTD20, UBXN2B, HNRNPD, SPIDR, ZNF397, RAB25, CPNE5, LRRC61, AXDND1, GIPC2, CFI, CA2, ABCB1, ADA2, SHISA9, KRT17, LRRTM2, SPATA9, SLC9B1, SLC13A3, PCDHGA8, ZNF474, NLRP2, GGT5,
CDH23, CCL5, CACNA2D4, SGK2, CCR7, BTBD18, ZNF572, IRX3, GRIN3B, POTEJ, GOLGA6A, TMEM88, PTTG2, RASGRP2, CECR2, RYR1, PLXDC2, CLUL1, ANGPT2, EFNA2, SERPINC1, MGAT3, SCUBE1, DNM1L, CDC6,
AVEN, PICALM, PAN3, ADORA2A, CEP43, LPGAT1, SLC30A6, ZBTB41, ZNF24, IFNGR1, HSPA14, POU5F1, SERHL2, PPFIBP2, HAUS1, MAN2A2, STAB1, STK24, NHLRC2, BFAR, SENP6, WDR41, CENPH, NME9, RFX7,
RPL23A, MCM10, LYRM9, KCND1, SPAST, ACSBG1, SFT2D2, BDP1, IST1, USP37, PABPC4, GMCL1, PRDM1, GPBP1L1, CFDP1, BRD8, OARD1, CTNNA1, ZNF852, CENPQ, ARG2, ELP2, PAQR8, CCDC144A, SON,
GATM, ST20-AS1, AGER, A2M, TRIT1, ANAPC16, SMPD3, MLLT10, SPP1, LARP7, B3GALNT2, SRRM1, NFATC3, CD2AP, BTAF1, GLOD4, DONSON, CDC123, DDI2, ADPGK, NFE2, TESC, PPP1R16B, FAM186A, SH2D3C,
ADCY10, IL3RA, NCAM1, ERG, RPL3L, FAM106A, PLCL1, LRRC4, PNMA8A, KIF1A, RASGEF1A, ADH6, GNA15, STAR, PHETA2, SDK1, OLFM1, STK33, CHGB, DLEC1, MAF, MPZ, CHRD, GIMAP2, MAFB,
CASS4, MGAM, CD52, MYO15A, ANXA8L1, ALKBH6, AP3S2, FOXN2, CREB1, LIG4, CHKB, ZBTB3, FAM234B, PHACTR1, GPBP1, RAPGEF6, SRRM2, APRG1, DCHS1, MRPS14, PPP4C, UBA2, SNAP23, PPP1R12B, KAT8,
MDC1, N4BP2, LATS1, ERI2, ZNF780A, NFKBIE, FLOT2, FNTA, UPF2, ZNF117, UGGT2, USPL1, PRXL2A, ZNF267, UFL1, FSBP, ARLN, NPIPA7, SPCS2, LAG3, PAXIP1, RPL7, ARMCX3, MRPS18C, CENPC,
MYO18A, SELENOP, TIMM23, AP3B1, GUCD1, SMARCAL1, BAX, NSMAF, CLASRP, HECA, KAT6A, SANBR, TP53, MYH7B, AIMP1, CHMP1B, RAB6C, STK4, MAN2A1, ANKRD10, CCHCR1, SLTM, ILDR2, SERPINA5, H4C1,
SLAMF7, DNAI7, CACNA1D, ALDOB, ARHGAP9, TRIM67, TAS2R19, ZBED10P, FBXW12, TENM2, CALB2, MAT1A, CDHR5, HLA-DRA, ARHGAP8, HLA-DPB1, ITGAL, DNALI1, LINC01590, IGFALS, LGI4, ITIH3, NCKAP1L, RASAL3, TP63,
CSTA, ZNF812P, EDNRB, NPC1L1, SLC5A2, PIEZO2, STK32B, ESPNL, ZNF69, MCF2, SMOC1, SLC2A5, ANXA8, BCL11B, CYP4F3, RHBDL3, NUP210L, ITPRIPL1, CFAP73, MGP, DCDC1, FOXH1, PTPN7, GUSB, RPP38-DT,
MTRNR2L2, SHF, SDF2, TOM1, EZH1, ARIH2OS, HEATR1, CDK19, BCKDHB, SLC7A6, DAZAP2, CDKAL1, WHAMM, WBP11, RBM15, PIK3R1, GOSR1, MLLT6, CALML4, NPIPA1, MED18, SACK1G, MINDY2, STK40, RNMT,
MAPK6, DENND6B, ITPR2, BRCA1, DMXL1, WTAP, CACYBP, KIN, RMI2, NUCLEOLIN, ARPC2, HNRNPH1, XRN1, DIS3L2, EXO5, NEK8, GRIN2C, CWC25, ZNF573, MRPS17, BTG3, LONRF1, ARHGEF2, ACTMAP, FNIP1,
GABPB1, GPAT4, ARMCX6, PAXBP1, TM9SF3, MCM3, FHOD1, PELI1, MFAP3, PITX1-AS1, DDX11, RELL1, ZNF624, POLR2M, NDC80, TNFAIP3, TAF5L, ING5, TBP, MASTL, RHOT1, CDK12, ABCF1, UBR3, RAB18,
RCC2, MPPE1, DCPH1, CLK3, PSD2, TMEM151A, ZNF660, PDIA2, ZSCAN5B, EYA2, CNTNAP2, FXYD6, SYNPO2L, ADAMTSL1, HLA-DRB5, CYP26A1, TAL2, C3AR1, GFAP, GJC3, RNASE1, TEX29, FLT4, DRICH1, TNFSF15,
ACSS3, ERVW-1, POU4F1, ZNF501, ALOX5, MTRNR2L1, CC2D2B, CSF2RA, PRKCQ, CYS1, VAV1, DRD4, ISLR, CDK5R2, HLA-DQA1, ASIC4, KCNV2, CYSLTR1, H1-5, TNF, PLEK, CD247, CFHR1, KRT14, PRLR,
DRC5, MYO3B, RNLS, GDA, EXTL1, CACNG4, PRKCB, CMTM2, PGAP4, PDE7A, BBC3, NPIPB15
